GO0007389 pattern specification process
Rattus norvegicus, miEAA, miRWalk GO mature

microRNAs (4):
rno-miR-200a-3p, rno-miR-200b-3p, rno-miR-200c-3p, rno-miR-429
